propofol
Homo sapiens, DSigDB

Evidence: approved drug, PubChem bioassay activity

Targets (24):
- GABRB2 (gamma-aminobutyric acid type A receptor subunit beta2)
- GABRG2 (gamma-aminobutyric acid type A receptor subunit gamma2): EC50 8.0 uM; EC50 44.0 uM
- GABRB3 (gamma-aminobutyric acid type A receptor subunit beta3)
- CA2 (carbonic anhydrase 2): Ki 19.5 uM
- GABRA6 (gamma-aminobutyric acid type A receptor subunit alpha6)
- GABRG1 (gamma-aminobutyric acid type A receptor subunit gamma1)
- GABRD (gamma-aminobutyric acid type A receptor subunit delta)
- HTR2C (5-hydroxytryptamine receptor 2C): IC50 11.553 uM
- GABRP (gamma-aminobutyric acid type A receptor subunit pi)
- GABRB1 (gamma-aminobutyric acid type A receptor subunit beta1): EC50 8.0 uM; EC50 44.0 uM
- UGT1A9 (UDP glucuronosyltransferase family 1 member A9): Km 37.0 uM
- GLS (glutaminase): Potency 4.4668 uM
- CYP1A2 (cytochrome P450 family 1 subfamily A member 2)
- GABRQ (gamma-aminobutyric acid type A receptor subunit theta)
- GABRG3 (gamma-aminobutyric acid type A receptor subunit gamma3)
- SLC6A2 (solute carrier family 6 member 2): IC50 9.393 uM
- GABRA4 (gamma-aminobutyric acid type A receptor subunit alpha4)
- PTGS1 (prostaglandin-endoperoxide synthase 1): IC50 3.832 uM
- GABRE (gamma-aminobutyric acid type A receptor subunit epsilon)
- GABRA1 (gamma-aminobutyric acid type A receptor subunit alpha1): EC50 8.0 uM; EC50 44.0 uM
- GABRA2 (gamma-aminobutyric acid type A receptor subunit alpha2)
- GABRA5 (gamma-aminobutyric acid type A receptor subunit alpha5)
- GABRA3 (gamma-aminobutyric acid type A receptor subunit alpha3)
- HTR2B (5-hydroxytryptamine receptor 2B): IC50 5.499 uM
